hsa-miR-4465
Homo sapiens, Harmonizome dataset TargetScan Predicted Nonconserved microRNA Targets

Link: http://www.targetscan.org/cgi-bin/targetscan/vert_70/targetscan.cgi?mirg=hsa-miR-4465
Set type: microRNA
Association: target gene-microRNA associations predicted using nonconserved miRNA seed sequences
Measurement: association by computational motif search

Genes (329):
ART3 MCUR1 KRTAP7-1 PARP14 MTERF4 MTTP SPATA6 FANCF NSF SUPT3H NT5DC1 ZNF44 IL18R1 BCCIP FGF14 TFAM PCNA B3GNT5 RHD ZNF679 SLC5A1 HSD17B6 TBCC FGL2 BAG4
FKTN LRRC2 FAM184B EREG TDRD7 TAF2 CTXN3 SF3A1 MRPL1 EPB41L3 BCO2 ARPC3 FRZB FRMD4B PMP2 SPATA46 DDX52 ZNF236 SFPQ IQCJ NT5C1B-RDH14 ZNF326 PPP2R3C RPP30 ACADM
SCAPER C1orf53 MPP7 ZNF407 GBP3 GBP1 HLA-DPB1 TRPM8 SP100 ARAP2 UBA5 ZNF235 SATB1 SEMA4D KDM4C LINC01205 TUBB2B SPDYE5 IMPA1 RFK RALYL HERC2 TTLL2 FMO5 OAF
ATM UMPS COX18 MLANA SEMA6C FNDC1 ANKRD28 CDV3 TESMIN TAP1 NEK1 ECHDC2 RCN2 WDR33 BBS7 SELP CHRNB1 CNTNAP3 RAB18 LSM2 UQCRFS1 COXFA4 ZNF449 CNTNAP3B KIF27
ADGRG7 MMP21 SPAG8 RAB39B CHCHD7 ESYT3 C1orf94 FCRL6 CRADD KPNA1 ESCO1 THUMPD3 SHFL ZBTB33 DTD2 CFAP58 SLC22A9 ZNF268 C8orf44 ZNF721 LAMA1 CLDND1 THAP5 THAP9 BRWD1
MDH1B ENOSF1 FGF21 OSGIN2 DIMT1 SIM2 VMA21 RAD51B TRIM65 SNX20 MALT1 SUSD3 SERPINA10 TTPA WEE1 TRAPPC2 STK36 RBM44 CREBRF SRPRB XPO4 TRMT10A COMMD9 CHST12 PALLD
FAN1 AP5B1 PTBP3 DDX4 FAT1 PFN4 INSC SH2D4A NECAB1 ACSS1 FUBP1 ZNF547 MPPE1 SPRYD7 RIDA PEX12 CARF FAM8A1 DNPEP CHORDC1 SLC12A1 KIN CPSF3 LYPD1 LAP3
PCLO CALCA ZNF273 SPRING1 PATL1 SCN9A SLTM FOXO1 IFT81 EPCAM TMEM69 DNMBP MSH3 SLC5A8 GPSM2 TXLNG GABRB2 LILRA6 PRMT2 GPC4 MLLT10 MTMR6 POLR3G SARDH MINPP1
ZNF286A DZIP3 SLC22A5 TJP2 CEP76 USH2A SLC2A13 GALNT3 NUDT19 SLX1B C1S KIF18A SLX1A HEATR5A GRTP1 TSPYL4 KRT10-AS1 AEBP2 TBC1D23 ASCC3 TRANK1 ZNF124 PRKAA1 ZNF430 SRSF3
PPIL6 ZNF92 CA2 SHANK2 TM7SF3 KCNMB4 DBF4B CPNE3 PNISR SELENOF ATRN THRB SASS6 MNS1 ZNF718 RNF186 DUXA ZNF286B ACKR4 SLC35A5 RUFY2 METTL4 TSPAN5 INTS7 TMEM42
PGM2 ZNF484 CDS1 TYW3 GK ARMH4 DCTN4 RANBP2 TSEN2 ZNF680 NDFIP2 TENT5C ANKRD34C IARS1 ATP11C SFTPB POF1B SRSF6 RBM17 ENPP4 DNAAF6 FEN1 ERAS SLBP CLIC5
PAX3 AGPAT5 FCAR UPRT DSG3 YAF2 SPESP1 ZNF492 ACTN2 BLTP3A RABGGTB CHM DMD TMEM202 LEPROTL1 ZNF320 IL2RA MYH15 DNAJC21 KNL1 CRP FNIP2 DSG1 CWC15 FBXO43
EFTUD2 CDC73 DARS1 DTNA PIK3R4 SREK1IP1 G6PC1 RAPGEF6 PRR32 GNG11 GASK1B F2RL1 PNRC1 RHOU LDAH COL4A2 CFAP45 WDR20 ZNF100 RANBP6 NIPSNAP3A PCMTD1 RANBP3L MOB1B OXNAD1
RYK ZNF98 ZYG11A EPM2AIP1
